Organism: Homo sapiens
Source: Enrichr library Enrichr Submissions TF-Gene Coocurrence
Set type: genes that most often occur with a transcription factor in gene lists submitted by users
Resource: http://amp.pharm.mssm.edu/Enrichr

Genes (299):
ABCA1, ACTB, ADAMTS1, ADM, AFF1, AFF4, AGO2, AHNAK, AHR, AKAP12, AKAP13, AMOTL2, ANXA1, APP, ARF4, ARID1A, ARID5B, ARIH1, ARL5B, ARRDC3, ASAP1, ATF3, ATP1B1, ATP2A2, ATXN1,
AURKB, AZIN1, BACH1, BAG3, BBX, BCL2L11, BCL6, BHLHE40, BTG1, BTG2, CALD1, CCN1, CCN2, CCND1, CCNL1, CD44, CDC42EP3, CDK6, CDKN1A, CEBPB, CELSR1, CEMIP2, CHD1, CHD2, CHD6,
CHD7, CHD9, CITED2, CLIC4, COLEC11, CPEB2, CPEB4, CREBRF, CRIM1, CSNK1A1, CSRNP1, CTDSP2, DDIT4, DDR2, DDX21, DDX3X, DLC1, DNAJB1, DNAJB4, DNPEP, DPYSL2, DST, DUSP1, DUSP10, DUSP4,
DUSP5, DUSP6, EEA1, EFNA2, EFNB2, EGR1, EIF1, EIF5, ELL2, EMP1, ENC1, EPHA2, ERBIN, ERRFI1, ETS1, ETS2, EZR, F3, FAT1, FEM1C, FHL2, FLNB, FN1, FNDC3B, FOS,
FOSB, FOSL2, FOXO1, FOXO3, FTH1, GADD45A, GADD45B, GDF15, GLS, GNA13, GPI, HBEGF, HECA, HES1, HHAT, HIF1A, HIVEP2, HNRNPU, HOOK1, HOOK2, HSP90AA1, HSPA8, HSPB1, HSPH1, ID1,
ID2, ID3, IER2, IER3, IER5, IFRD1, IGF1R, INSIG1, IRF1, IRF2BP2, IRS1, IRS2, ITM2C, ITPRID2, IVNS1ABP, JAG1, JARID2, JMJD1C, JUN, JUNB, JUND, KDM6B, KLF10, KLF4, KLF6,
KLF7, KLF9, KLHL24, LAMC1, LCOR, LDLR, LPP, LRIG1, LRRFIP1, LUC7L3, MAFF, MAP1B, MAP3K1, MAPK6, MARCKS, MBNL1, MBNL2, MCL1, MED13, MED13L, MIDN, MKNK2, MRTFA, MXD1, MYC,
MYH9, NABP1, NAMPT, NCOA3, NDRG1, NEDD9, NFAT5, NFE2L2, NFIA, NFIB, NFIL3, NFKBIA, NFKBIZ, NIPBL, NOCT, NOTCH2, NR2F2, NR3C1, NR4A1, NR4A2, NR4A3, NRIP1, NRP1, NUFIP2, OSER1,
PALLD, PDE4DIP, PDLIM5, PDPK1, PELI1, PER1, PFKFB3, PHLDA1, PICALM, PIK3R1, PIM1, PIM3, PITRM1, PLK2, PLPP3, PMAIP1, PMEPA1, POLR1G, PPP1R15A, PPP1R15B, PRG2, PRKCSH, PRNP, PTEN, PTGS2,
PTP4A1, PXDN, RAPGEF2, RBMS1, RGS2, RHOB, RND3, ROCK2, RORA, RTN4, RUNX1, SAMD4A, SAT1, SDC4, SERPINB8, SERPINE1, SERTAD1, SGK1, SIK1, SKIL, SLC20A1, SLC2A1, SLC2A3, SLC38A1, SLC38A2,
SLC7A5, SMAD3, SMAD7, SMIM29, SOCS3, SOX4, SPAG9, SPRY2, SRCAP, TEAD1, TENT5A, TFRC, TGFBR2, TGIF1, THBS1, TIPARP, TNFAIP3, TNFRSF12A, TNPO1, TOB1, TPM1, TRAF3, TRIB1, TRIO, TSC22D1,
TUBB2A, TXNIP, UBC, UGCG, VCAN, VCL, VEGFA, VIM, WEE1, WNK1, WSB1, YWHAZ, ZBTB10, ZBTB20, ZEB1, ZEB2, ZFAND5, ZFHX3, ZFP36, ZFP36L1, ZFP36L2, ZMAT3, ZMIZ1, ZSWIM6

Gene set: TSC22D2
